cell wall macromolecule biosynthetic process
Arabidopsis thaliana, Gene Ontology annotations

The chemical reactions and pathways resulting in the formation of a macromolecule destined to form part of a cell wall.

Identifier: GO:0044038
Synonyms: cell wall macromolecule anabolism; cell wall macromolecule biosynthesis; cell wall macromolecule biosynthetic process at cellular level; cell wall macromolecule synthesis; cellular cell wall macromolecule biosynthetic process
Parent terms: is a macromolecule biosynthetic process; is a cell wall macromolecule metabolic process; part of cell wall biogenesis
Child terms with annotated genes: cell wall glycoprotein biosynthetic process (1); cell wall polysaccharide biosynthetic process (85)
Aspect: biological process
Evidence codes: IBA biological aspect of ancestor

Genes annotated directly (1):
- TRANS11 (translocase 11): involved in, IBA

Further genes annotated to more specific terms (86):
- AT1G27930 (glucuronoxylan 4-O-methyltransferase-like protein (DUF579))
- AT5G65470 (O-fucosyltransferase family protein)
- TBL33 (TRICHOME BIREFRINGENCE-LIKE 33)
- IRX9-L (Nucleotide-diphospho-sugar transferases superfamily protein)
- AT1G67330 (glucuronoxylan 4-O-methyltransferase-like protein (DUF579))
- RGXT2 (rhamnogalacturonan xylosyltransferase 2)
- GAUT1 (galacturonosyltransferase 1)
- COB (COBRA-like extracellular glycosyl-phosphatidyl inositol-anchored protein family)
- TBL31 (trichome birefringence-like protein (DUF828))
- AT4G30260 (Integral membrane Yip1 family protein)
- GAUT2 (galacturonosyltransferase-like protein)
- SHV2 (COBRA-like extracellular glycosyl-phosphatidyl inositol-anchored protein family)
- GXM3 (glucuronoxylan 4-O-methyltransferase-like protein (DUF579))
- TBL14 (TRICHOME BIREFRINGENCE-LIKE 14)
- MSR2 (O-fucosyltransferase family protein)
- RGXT3 (RhamnoGalacturonan specific Xylosyltransferase 1)
- TBL34 (TRICHOME BIREFRINGENCE-LIKE 34)
- GUT2 (Exostosin family protein)
- CSI1 (binding protein)
- GAUT11 (galacturonosyltransferase 11)
- AT4G24530 (O-fucosyltransferase family protein)
- IRX14 (Nucleotide-diphospho-sugar transferases superfamily protein)
- TBL16 (TRICHOME BIREFRINGENCE-LIKE 16)
- QUA1 (Nucleotide-diphospho-sugar transferases superfamily protein)
- RAB6A (Ras-related small GTP-binding family protein)
- AT1G29200 (O-fucosyltransferase family protein)
- PGSIP1 (plant glycogenin-like starch initiation protein 1)
- FRA8 (Exostosin family protein)
- PGSIP2 (plant glycogenin-like starch initiation protein 2)
- AT1G71690 (glucuronoxylan 4-O-methyltransferase-like protein (DUF579))
- PGSIP3 (plant glycogenin-like starch initiation protein 3)
- IRX15-L (IRREGULAR XYLEM protein (DUF579))
- UXS3 (UDP-glucuronic acid decarboxylase 3)
- UXS5 (UDP-XYL synthase 5)
- TBL15 (TRICHOME BIREFRINGENCE-LIKE 15)
- COBL7 (COBRA-like protein-7 precursor)
- TSD2 (S-adenosyl-L-methionine-dependent methyltransferases superfamily protein)
- IRX6 (COBRA-like extracellular glycosyl-phosphatidyl inositol-anchored protein family)
- PARVUS (Nucleotide-diphospho-sugar transferases superfamily protein)
- RWP1 (HXXXD-type acyl-transferase family protein)
- PGSIP4 (plant glycogenin-like starch initiation protein 4)
- AT1G28240 (strawberry notch protein (DUF616))
- GXMT1 (glucuronoxylan 4-O-methyltransferase-like protein (DUF579))
- COBL2 (COBRA-like protein 2 precursor)
- MGP4 (Nucleotide-diphospho-sugar transferase family protein)
- ESK1 (trichome birefringence-like protein (DUF828))
- COBL8 (COBRA-like protein 8 precursor)
- AtkdsA1 (Aldolase-type TIM barrel family protein)
- GAUT14 (galacturonosyltransferase 14)
- PGSIP5 (plant glycogenin-like starch initiation protein 5)
- RWA2 (O-acetyltransferase family protein)
- RWA3 (O-acetyltransferase family protein)
- IRX14-L (Nucleotide-diphospho-sugar transferases superfamily protein)
- IRX15 (IRREGULAR XYLEM protein (DUF579))
- AT1G68470 (Exostosin family protein)
- TBL32 (TRICHOME BIREFRINGENCE-LIKE 32)
- F8H (glucuronoxylan glucuronosyltransferase, putative)
- AT3G03210 (Pmr5/Cas1p GDSL/SGNH-like acyl-esterase family protein)
- AT3G26370 (O-fucosyltransferase family protein)
- TBL35 (TRICHOME BIREFRINGENCE-LIKE 35)
- TBL3 (trichome birefringence-like protein (DUF828))
- COBL6 (COBRA-like protein 6 precursor)
- AT3G57420 (transmembrane protein, putative (DUF288))
- RWA1 (O-acetyltransferase family protein)
- AT2G41770 (transmembrane protein, putative (DUF288))
- GAUT13 (galacturonosyltransferase 13)
- SYP61 (syntaxin of plants 61)
- AT2G18840 (Integral membrane Yip1 family protein)
- RGXT1 (rhamnogalacturonan xylosyltransferase 1)
- AT2G15440 (polysaccharide biosynthesis protein (DUF579))
- MSR1 (O-fucosyltransferase family protein)
- GXM2 (glucuronoxylan 4-O-methyltransferase-like protein (DUF579))
- AT1G62330 (O-fucosyltransferase family protein)
- COBL5 (COBRA-like protein 5 precursor)
- GUT1 (Exostosin family protein)
- XEG113 (xyloglucanase 113)
- AT2G32580 (transmembrane protein, putative (DUF1068))
- AT1G11990 (O-fucosyltransferase family protein)
- ATKDSA2 (Aldolase superfamily protein)
- COBL1 (COBRA-like protein 1 precursor)
- AT1G44120 (CELLULOSE SYNTHASE INTERACTIVE 2)
- AT1G77460 (CELLULOSE SYNTHASE INTERACTIVE 3)
- IRX9 (Nucleotide-diphospho-sugar transferases superfamily protein)
- AT4G24910 (glucuronoxylan 4-O-methyltransferase-like protein (DUF579))
- GAUT12 (galacturonosyltransferase 12)
- RWA4 (O-acetyltransferase family protein)
